CCDC107 (Homo sapiens): relations recorded in curated interaction databases

CCDC107 interacts with ACACB (BioGRID) [PMID 33961781]; ADCY3 (BioGRID) [PMID 33961781]; ADGRE2 (IntAct/BioGRID) [PMID 32296183]; ADIPOQ (IntAct/BioGRID) [PMID 32296183]; ALG8 (IntAct/BioGRID) [PMID 28514442, 33961781]; APP (BioGRID) [PMID 21832049]; ATF6 (BioGRID) [PMID 33961781]; ATP13A1 (BioGRID) [PMID 33961781]; BNIP1 (IntAct/BioGRID) [PMID 28514442, 33961781]; BRI3BP (BioGRID) [PMID 33961781]; CCDC22 (BioGRID) [PMID 33961781]; CCDC47 (BioGRID) [PMID 33961781]; CDKAL1 (BioGRID) [PMID 33961781]; CENPH (IntAct/BioGRID) [PMID 28514442, 33961781]; CLCN3 (BioGRID) [PMID 33961781]; COPA (BioGRID) [PMID 33961781]; COPG1 (IntAct/BioGRID) [PMID 28514442, 33961781]; CTDNEP1 (IntAct/BioGRID) [PMID 28514442, 33961781]; CTU1 (BioGRID) [PMID 33961781]; CXCR4 (IntAct/BioGRID) [PMID 28514442, 33961781]; CYP51A1 (BioGRID) [PMID 33961781]; EPHX1 (BioGRID) [PMID 33961781]; EXPH5 (BioGRID) [PMID 33961781]; FBXO11 (IntAct/BioGRID) [PMID 28514442, 33961781]; FRMD5 (BioGRID) [PMID 33961781].
CCDC107 interacts with GCC2 (IntAct/BioGRID) [PMID 28514442, 33961781]; GOLGA5 (IntAct/BioGRID) [PMID 28514442, 33961781]; GRM2 (IntAct/BioGRID) [PMID 32296183]; HEXIM1 (BioGRID) [PMID 29845934]; HMGCR (BioGRID) [PMID 33961781]; ITPR3 (BioGRID) [PMID 33961781]; KCNG1 (BioGRID) [PMID 33961781]; KPNA2 (BioGRID) [PMID 21988832]; ODR4 (BioGRID) [PMID 33961781]; OSBP (BioGRID) [PMID 33961781]; PARP2 (IntAct) [PMID 21812934]; PDZD8 (BioGRID) [PMID 33961781]; PIGA (IntAct/BioGRID) [PMID 28514442, 33961781]; PKD2 (BioGRID) [PMID 33961781]; PLD2 (IntAct/BioGRID) [PMID 28514442, 33961781]; POC1B (BioGRID) [PMID 33961781]; RHBDF2 (BioGRID) [PMID 33961781]; SACM1L (BioGRID) [PMID 33961781]; SCFD1 (BioGRID) [PMID 33961781]; SEC22B (BioGRID) [PMID 33961781]; SGPL1 (BioGRID) [PMID 33961781]; SLC27A3 (BioGRID) [PMID 33961781]; SLC35B1 (IntAct/BioGRID) [PMID 32296183]; SLC9A1 (IntAct/BioGRID) [PMID 28514442, 33961781]; SREBF2 (BioGRID) [PMID 33961781].
CCDC107 interacts with STIM2 (BioGRID) [PMID 33961781]; STX18 (IntAct/BioGRID) [PMID 28514442, 33961781]; STX5 (IntAct/BioGRID) [PMID 28514442, 33961781]; TAP2 (BioGRID) [PMID 33961781]; TMEM131L (BioGRID) [PMID 33961781]; TMEM214 (IntAct/BioGRID) [PMID 28514442, 33961781]; TMEM9 (BioGRID) [PMID 33961781]; TNF (IntAct/BioGRID) [PMID 32296183]; TNFRSF10A (BioGRID) [PMID 33961781]; TRIM13 (BioGRID) [PMID 33961781]; TRPM4 (IntAct/BioGRID) [PMID 28514442, 33961781]; TRPM7 (BioGRID) [PMID 33961781]; TYW1 (BioGRID) [PMID 33961781]; UBQLN4 (IntAct/BioGRID/HPRD) [PMID 16713569]; UFSP2 (BioGRID) [PMID 33961781]; UNC93B1 (IntAct/BioGRID) [PMID 32296183]; VRK2 (BioGRID) [PMID 33961781].